# hsa-miR-888

Organism: Homo sapiens
Source: Harmonizome dataset TargetScan Predicted Nonconserved microRNA Targets
Set type: microRNA
Association: target gene-microRNA associations predicted using nonconserved miRNA seed sequences
Measurement: association by computational motif search

microRNA 888. microRNAs (miRNAs) are short (20-24 nt) non-coding RNAs that are involved in post-transcriptional regulation of gene expression in multicellular organisms by affecting both the stability and translation of mRNAs. miRNAs are transcribed by RNA polymerase II as part of capped and polyadenylated primary transcripts (pri-miRNAs) that can be either protein-coding or non-coding. The primary transcript is cleaved by the Drosha ribonuclease III enzyme to produce an approximately 70-nt stem-loop precursor miRNA (pre-miRNA), which is further cleaved by the cytoplasmic Dicer ribonuclease to generate the mature miRNA and antisense miRNA star (miRNA*) products. The mature miRNA is incorporated into a RNA-induced silencing complex (RISC), which recognizes target mRNAs through imperfect base pairing with the miRNA and most commonly results in translational inhibition or destabilization of the target mRNA. The RefSeq represents the predicted microRNA stem-loop. [provided by RefSeq, Sep 2009] (NCBI Entrez Gene Database, 100126306)

Genes (428):
ANKRD50, TPRG1, SLC66A3, COL5A2, ADORA3, NFYB, CD96, FBLN5, CYP20A1, RPL22L1, HMGCLL1, EXOC1, CD58, C1orf141, DDX1, ACKR4, ACTRT3, PARD6G, ZNF546, SLC30A5, TSPAN12, IER2, C8orf48, TMA16, MAGEF1,
TOMM20L, MIB1, CASP7, PDK1, CD47, CHUK, ADGRL3, VEZT, FAR1, CRYZL1, SETD3, GTPBP4, NIBAN1, CCL13, MMACHC, CPE, C8orf44, TAS2R20, IMPA1, MRPL16, ADAMTS2, ZNF599, RPS27L, NUDT12, CATSPERT,
WLS, MFN1, FPGT, MPC2, SUPT3H, ANKRD30B, CCDC47, GTF2E2, PPP1R12B, PLG, KTI12, STYK1, LY6G6C, TRIB1, NUF2, SOS2, MRPS6, ERCC6, CNOT7, DCN, LPXN, SLC44A5, TLR6, ANAPC13, PDZK1,
SVIP, RO60, GXYLT1, BORCS5, OXNAD1, CT83, DIRAS3, SMAD5, DGKB, SAR1B, CKAP2, PLCB1, EIF1AY, MS4A4A, LRRC3, WDR36, STAM, PIK3C3, TRHDE, MEPE, TDP1, SFTPA1, NCKAP5, CD200R1, RIPPLY3,
CCDC122, GZF1, DMXL1, PCLO, ZNF672, BAG1, PHF20L1, TAGAP, ETV1, UBA6, ASPHD2, N4BP2L1, UNKL, GADL1, BLOC1S4, TPGS2, AARSD1, ADRB2, CSRNP2, IQUB, CYP2C18, SFSWAP, DDX4, DLL1, RGR,
MCF2L2, TNC, IFIT5, CLDN10, GPR156, ACSS3, GSKIP, FBXO22, MED1, SMIM14, VMA21, ALS2, CTPS2, CLDN8, RPE, CHAC2, SEMA4F, IL1B, GLB1L3, LECT2, NFKBIZ, CALHM3, ZSCAN5A, GABRP, BRAT1,
MASP1, TCERG1L, ZFR2, BAG5, ZNF248, TRUB1, GTF2H2C_2, IHO1, TRIM36, FGD6, CLEC2B, PCDH7, PTH, MCM9, GABARAPL2, SYCP2, SGO1, BTN3A3, CCDC191, KMT5B, SLC30A4, CRIM1, RCSD1, ISOC1, RPL37,
CYP4V2, NAP1L5, MAT2B, SNAPC1, PCMTD2, ZNF473, MRPS16, ATAD5, TMEM60, LRRC42, ST6GAL2, H2AZ2, C5orf15, RUFY2, GPAM, CEP112, RADX, PMAIP1, AADACL2, TP63, HSPB8, CITED2, SERPINB7, SMIM7, NUP62,
APH1B, SAXO6, TSPAN13, TBC1D8B, SIK1, ATP5MGL, H2BC5, SLC30A7, IKBIP, BTK, CDK9, CSN1S1, RGS4, LAMC2, COMMD8, LRRC3B, NHLRC3, GTF2H2, GLCCI1, FAT4, GTF2H2C, ZNF397, TESK2, GALK2, MGAT2,
GSR, SAA2, DERL1, TPM3, STAU2, UPF3A, DPP8, KDM4C, C9orf85, G3BP2, TRIM38, NFAT5, FNBP1L, PEG3, NDP, GPR63, FNIP1, MIGA1, DMRT1, SPG21, FEZ1, INSIG1, OSTF1, NCAM2, RNGTT,
CDCA2, CALCB, DPH6, GGA3, GAL, SAP18, FSIP1, MXRA7, CP, OBI1, PLS3, HOPX, NUP50, RASGRP3, RAB18, ARHGEF39, SPAG1, LILRA2, FBXL5, PTPRN2, CAAP1, ZNF709, UBE2V2, TATDN2, BIRC3,
COQ9, ARHGAP32, CHRM5, SGO2, FGFR1OP2, KCNIP1, L2HGDH, SLC31A2, CTR9, KANK4, MYO1B, GPR37, DYNC1I2, SOCS5, PWWP3B, CD44, MEAF6, CMPK1, GORAB, ADGB, DACT2, ENOX2, CHURC1, STRIP2, BAZ1A,
VPS54, DICER1, SLC9A6, OAS2, PGR, LAMTOR3, GNL3L, PAGE4, GPR180, SNX24, PABIR2, SELENOF, AUTS2, CABLES2, HDAC9, ZNF396, DDX55, SPART, LRRFIP2, CPSF2, TMEM87B, DNER, ZC4H2, BICRAL, GNA14,
SDHB, ZNF33A, NOC3L, EIF1B, ZNF793, NAA16, MS4A6A, TPBG, SLC25A5, ADPRH, MARF1, SASH1, CD163, ARMCX6, ZNF26, TBC1D24, ARMCX5-GPRASP2, PPIL4, C2orf69, CEP83, CNOT10, RNF183, UBA3, GPRASP2, PAIP2,
VPS8, MIER1, FRMPD4, ZNF831, C2orf78, RIOK2, SIX4, OLR1, RUFY3, SYNJ1, TMEM209, MAP4K5, RAB27A, LARP1B, FAM217B, ZNF641, UNC80, MTRR, DCAF4, AEBP2, DKK3, TMEM47, SMAD9, RBAK, ZNF33B,
RCN2, RSAD2, LRP2, DEK, KCNV1, ENTPD4, ARHGAP5, MGARP, CREB3L4, SEMA3D, ARHGEF33, CNGA3, BTN3A1, EID1, ECT2L, MAGEB2, ESM1, ARPP21, MYNN, CEBPG, RNF8, CHD6, XRN1, SFTPA2, SERBP1,
IL10, SEC14L1, CTDSPL2, SYNPO2, ACER3, RIMKLA, SLC35F5, SYT1, IP6K2, FBP1, QKI, WDPCP, DBF4, TRIM41, STC1, RASSF6, TRNT1, SNX18, WDR20, DPY19L3, RUNDC3B, LRATD1, FCF1, SMAD2, HSP90AA1,
AICDA, GPR12, KLF11

Link: http://www.targetscan.org/cgi-bin/targetscan/vert_70/targetscan.cgi?mirg=hsa-miR-888
